# D-xylulokinase activity

Organism: Bos taurus
Source: Gene Ontology annotations
Aspect: molecular function
Evidence codes: IBA biological aspect of ancestor; IEA electronic annotation; ISS sequence or structural similarity

Catalysis of the reaction: D-xylulose + ATP = D-xylulose 5-phosphate + ADP + H+.

Genes annotated directly (1):
- XYLB (xylulokinase): enables, IEA; ISS; IBA

Identifier: GO:0004856
Parent terms: is a phosphotransferase activity, alcohol group as acceptor; is a carbohydrate kinase activity
